Organism: Gallus gallus
Source: miRDB v6.0
Method: targets predicted by MirTarget, scored from 50 to 100; a score above 80 is most likely real

Predicted targets, score 80 to 90 (22):
RAB3B, MPP4, PDE6C, S1PR3, STYX, TNC, UBE2R2L, STS, HS3ST3B1L, TNFRSF19, DCXR, TLE4, ZMIZ1, GALNT7, MEA1, PARP1, UBL3, CLASP1, PTN, KCNG4, ZNF384, ANKRD9L

Predicted targets, score 90 to 100 (7):
- ATOSA (atos homolog A)
- CDK6 (cyclin dependent kinase 6)
- DMD (dystrophin)
- GORASP2 (golgi reassembly stacking protein 2)
- MKX (mohawk homeobox)
- SATB1 (SATB homeobox 1)
- USP42 (ubiquitin specific peptidase 42)

Transcript models since retired from RefSeq, score 80 or more (32):
XM_003641328, XM_004938428, XM_015274066, XM_015274067, XM_015274086, XM_015276775, XM_015279340, XM_015288288, XM_015288290, XM_015288991, XM_015288992, XM_015290007, XM_015290008, XM_015290009, XM_015290011, XM_015290012, XM_015290013, XM_015290014, XM_015290015, XM_015290016, XM_015290017, XM_015290018, XM_015290021, XM_015290022, XM_015291223,
XM_015291898, XM_015291899, XM_015291900, XM_015291901, XM_015291902, XM_015295253, XM_418926

microRNA: gga-miR-1684b-3p
